Disease: developmental and epileptic encephalopathy 3
Species: Homo sapiens
Database: Rat Genome Database disease ontology annotations
Description: A developmental and epileptic encephalopathy characterized by onset in the first months of life of erratic, typically myoclonic, refractory seizures that has material basis in homozygous or compound heterozygous mutation in the SLC25A22 gene on chromosome 11p15.
Identifier: DOID:0080440
Synonyms: DEE3; early infantile epileptic encephalopathy 3; EIEE3; neonatal myoclonic epilepsy with suppression-burst pattern; SLC25A22-RELATED DISORDER
Parent terms: is a early infantile epileptic encephalopathy; is a autosomal recessive disease; is a developmental and epileptic encephalopathy; is a early myoclonic encephalopathy
Evidence codes: EXP inferred from experiment; IAGP association of genotype and phenotype

Genes annotated directly (1):
- SLC25A22 (solute carrier family 25 member 22): EXP from CTD; IAGP from ClinVar; IAGP from OMIM; 5 more
